Gene set: PMC10319845-mmc4.xlsx-231 EZH2 Pos NFKB Pos siE down-NFKB siE Down
Species: Homo sapiens
Database: Enrichr library Rummagene signatures
Study: PMC10319845
Set type: gene sets mined from supplementary tables of open-access papers
Resource: https://rummagene.com/

Labelled down (223):
ABCF1, ABTB2, ADGRA3, AKAP11, AMER1, ANKRD33B, ANKRD46, AP1AR, ARID2, ARL4A, ATG13, ATP6V0A2, ATP6V1A, AZIN1, BCL7A, BICC1, BIN3, BIRC2, BIRC3, BRD2, CANT1, CBLL1, CBLL2, CCN1, CCN2,
CCND1, CCNG1, CCNL1, CD83, CDC37, CDK12, CDK6, CDK8, CDKN1A, CEP83, CLTC, CNOT9, COL12A1, CSRP2, CXCL1, CXCL16, CXCL2, CXCL3, DDA1, DDX31, DHPS, DIAPH3, DUT, ECT2, EGR1,
EHD4, EIF1, EPB41, ERN1, EXTL2, FAM89B, FANCI, FARSA, FAT4, FDPS, FST, FTH1, FUT4, G3BP1, GADD45A, GADD45B, GATAD2A, GATAD2B, GEM, GLRX5, GNL3, GPATCH4, GPR176, GSTP1, H2BC5,
HDGF, HES1, HIVEP2, HMGB2, HNRNPA1, HNRNPA1L2, HNRNPA1L3, HNRNPL, HNRNPU, HSPD1, HSPE1, ICAM1, IL23A, IL6, IMP4, INIP, IQCC, ITPKC, KDM6B, KLF12, KLHL21, KLHL5, LAMC2, LGALSL, LIMK2,
LMNB2, LPP, LPXN, LZIC, MAFF, MAPK14, MARCKS, MASTL, MCCC2, MCM7, METTL2A, METTL2B, MLLT6, MRPL30, MRPS9, NAP1L1, NBDY, NDUFAF4, NEDD4L, NFE2L1, NFKB1, NFKB2, NFKBIB, NFKBIE, NFXL1,
NIBAN1, NOC3L, NOCT, NOLC1, NOTCH2, NR1D2, NRARP, NSA2, NUAK1, NUAK2, NUP153, OLA1, PAICS, PBX2, PFAS, PHLDA1, PIGA, PIM3, PITPNB, POLR2A, POMK, PPIF, PPP1R15A, PPP1R15B, PQBP1,
PRMT1, PRRC2C, PTPN2, PTPN3, QSER1, QTRT2, RBM27, RBMX, RELB, RFXANK, RHOV, RIOK1, RMP64, RNASEK, RRAD, SAA1, SAA2, SDC4, SEC23B, SEC24A, SETD5, SKP1, SLC1A3, SLC1A5, SLC25A22,
SLC35H1, SLC3A2, SLC43A3, SLC9A8, SMG7, SMG9, SMURF1, STARD10, SYS1, TACSTD2, TAF4B, TBC1D12, TESK2, TFDP1, TFDP3, TGFB2, TGIF2, THBS1, TIFA, TMEM248, TP53, TP53BP2, TRAF2, TRAF4, TRIB2,
UPP1, USP36, USP49, UST, VPS37B, WAC, WDR4, WDR73, WDR74, WNK1, WWC1, ZBED6, ZBTB14, ZBTB21, ZC3H12A, ZC3H12C, ZFAND3, ZFP91, ZNF136, ZNF146, ZNF3, ZNF639, ZNF664
